Gene list: commissural neuron axon guidance
Species: Homo sapiens
Database: Harmonizome dataset GO Biological Process Annotations 2015
Description: The process in which the migration of an axon growth cone of a commissural neuron is directed to its target in the brain in response to a combination of attractive and repulsive cues. (Gene Ontology, GO_0071679)
Link: http://amigo.geneontology.org/amigo/term/GO:0071679
Set type: biological process

Genes (7):
- ROBO3 (roundabout guidance receptor 3)
- DAG1 (dystroglycan 1)
- NFIB (nuclear factor I B)
- FZD3 (frizzled class receptor 3)
- NRP1 (neuropilin 1)
- EPHB2 (EPH receptor B2)
- VEGFA (vascular endothelial growth factor A)
